PLSCR1 (phospholipid scramblase 1)
Homo sapiens, ChEA3 tissue library, retina

Content: genes co-expressed with the factor in samples of this tissue

Co-expressed genes (300):
TGFBR2, ELF1, RAB13, TNFRSF1A, BTN3A3, NMI, IL15RA, SUCLG2, MVP, CASP1, B2M, MGST1, CTSB, DDR2, CREB3L2, ANXA1, HLA-E, CASP4, RIN2, GBP3, IFI35, BTN3A2, NTN4, PSMB8, TMCO4,
STING1, HEXB, SEPTIN10, REEP3, SYPL1, LTBR, ANXA5, BCL3, GPX8, HFE, CYFIP1, IFI44, CAST, SH3BGRL3, MAGT1, RAB34, C1RL, CHST11, IFI16, FXYD5, RP11-686D22.3, MAP3K6, STX4, S100A11, PARP9,
DAP, ARSL, LIPA, TNS2, S100A13, PSMB10, GLTP, SIPA1, CD59, GNG11, POGLUT3, WWTR1, RRBP1, TAP1, IFIH1, ANXA7, SLC7A11, SIX4, CPNE3, STT3A, IKBKE, ACO1, CEBPB, TRIM21, RAB43,
RP11-686D22.7, DNASE1L1, ANXA11, SPTLC1, TWSG1, SPATS2L, SH3KBP1, ITGA6, ELOVL1, TRIM5, HSPB1, UBA7, HRH1, PMP22, ZCCHC24, KIF1C, CAPN1, CD164, PLIN3, CD82, MSN, PLS3, CIB1, CD63, TNS3,
FAH, DHX58, AC013461.1, PARP4, CD99, DAB2, CCDC102A, SERPINB6, CD44, GNAI2, RUNX1, LTBP4, SURF4, VEPH1, TM4SF18, CSF1, ELK3, ARHGAP18, GYG1, CLMP, NFE2L2, TMBIM1, PARVA, ISG15, ATP6V0E1,
HYCC1, HOMER3, NQO1, EMP3, SLC9A9, SRPX, BRI3, AP3B1, CASP7, CD9, LRP10, B3GNT9, ANO10, RHBDF1, COPZ2, ACVR1, TRADD, BTN2A3P, PIGK, CMTM7, SNX3, GSDMD, FUCA2, PARP3, CNN2,
ANXA2, PLAT, QSOX1, PPARD, SOCS3, VEGFC, MPG, KDELR2, GNG10, IFITM3, SNED1, SWAP70, DCTD, ETS2, PDLIM1, MMP14, RHOA, RELA, CCDC71L, CAPNS1, FZD6, VAMP5, KCNJ5-AS1, LAPTM4A, ACSF2,
FUT8, ABCC1, RETSAT, F2RL1, VAMP3, PTPN14, ADGRL4, AIFM2, ABRACL, CD58, PML, LGALS1, SERPINH1, LEPROT, SOCS1, NAT1, PLEKHF1, ILK, RAP1B, DPYD, EHD2, SZRD1, TM9SF1, AHR, VANGL1,
SYDE1, EVA1B, ARPC4, SLC12A4, MBNL1, ZMPSTE24, HEBP1, TOR4A, NACC1, PHLDB3, RARG, LRRC8C, TWF1, NHERF2, ADAM9, LPAR1, CRTAP, VMP1, FAM120A, DHRS4, IFIT3, MSRB3, GNA12, BNC2, SOAT1,
RWDD2B, LAMP1, ANTXR2, EPHB4, MAP3K11, TSTD3P, SPATA12, MARVELD1, HTR7P1, CBR1, UNC93B1, MGAT4B, PDGFC, GGN, TWIST2, S100A16, ARHGDIA, AGPAT2, CBLN3, RNF135, SH3BP1, NIBAN2, EHBP1L1, KLHL5, HLA-C,
ERAP1, S100A10, PRR13, MCU, SRPX2, LMF2, CYB5R3, FAM114A1, ICAM3, SP110, SHKBP1, SCPEP1, TAX1BP3, PI4K2B, NEK6, NR3C1, LIMS1, FOXD1, FKBP9, MYL12A, CNOT12, ITPRIP, LRRC42, PLAAT4, TP53I3,
LAMB1, TMEM171, LAMC1, RAB27B, TSPAN12, SLC28A3, FKBP1A, PPARG, LCTL, CERS2, MCIDAS, PCYT1A, COMT, RAP2B, AC108463.2, HSCB, PTTG1IP, TOMM34, WNT3, SEPTIN9, RALB, MAN2B2, CORO1B, DDOST, AK5
